alcoholic neuropathy
Rattus norvegicus, Alliance of Genome Resources disease annotations

A condition where damage to the peripheral nervous system (including the peripheral elements of the autonomic nervous system) is associated with chronic ingestion of alcoholic beverages. The disorder may be caused by a direct effect of alcohol, an associated nutritional deficiency, or a combination of factors. Clinical manifestations include variable degrees of weakness; ATROPHY; PARESTHESIAS; pain; loss of reflexes; sensory loss; diaphoresis; and postural hypotension. (From Arch Neurol 1995;52(1):45-51; Adams et al., Principles of Neurology, 6th ed, p1146)

Identifier: DOID:14183
Synonyms: alcoholic axonal neuropathies; Alcoholic Axonal Neuropathy; Alcoholic Neuropathies; Alcoholic Polyneuritides; Alcoholic Polyneuritis; Alcoholic Polyneuropathies
Parent terms: is a polyneuropathy; is a inflammatory and toxic neuropathy; is a Alcohol-Induced Disorders, Nervous System
Evidence codes: IEP expression pattern; IMP mutant phenotype

Associated genes (5):
- Grm5 (glutamate metabotropic receptor 5): marker, IEP PMID:17081689
- Igf2 (insulin-like growth factor 2): marker, IEP PMID:23016131
- Igf1 (insulin-like growth factor 1): marker, IEP PMID:23016131
- Nr3c1 (nuclear receptor subfamily 3, group C, member 1): implicated, IMP PMID:18093169
- Igf1r (insulin-like growth factor 1 receptor): marker, IEP PMID:23016131
